GO term: specific granule membrane
Species: Mus musculus
Database: Gene Ontology annotations
Description: The lipid bilayer surrounding a specific granule, a granule with a membranous, tubular internal structure, found primarily in mature neutrophil cells. Most are released into the extracellular fluid. Specific granules contain lactoferrin, lysozyme, vitamin B12 binding protein and elastase.
Identifier: GO:0035579
Synonyms: secondary granule membrane
Parent terms: is a secretory granule membrane; part of specific granule
Aspect: cellular component
Evidence codes: ISO sequence orthology

Genes annotated directly (1):
- Vamp1 (vesicle-associated membrane protein 1): located in, ISO
